Organism: Homo sapiens
Source: Enrichr library Rummagene transcription factors
Set type: gene sets mined from supplementary tables of open-access papers
Resource: https://rummagene.com/

Genes (81):
CCND3, BCL2A1, DAXX, MTMR7, RAB14, CCNA1, MYH6, PFKP, RPS6KA1, MAP2K6, AMIGO2, TK1, FZD6, RXRB, CXCR2, GCC1, CNP, SLC2A3, LMNA, TRAPPC11, DDB1, PABPC3, IL15RA, MYO1C, POU5F1,
MDM2, WDFY2, JUNB, PRKCQ, CETN3, GPX7, CYP20A1, ITPR3, POU5F1B, RPL27A, GLB1, FANCG, IFNG, LEF1, ETS1, HNF1B, FOXO1, TSSK6, SMC1B, DLG4, RASGRP1, CEP164, PLK3, PGD, CRK,
NFKB1, PSMD5, ANXA6, SUFU, CETN2, TRAF2, ZDHHC8, GAB1, RAP1A, GPX4, ITGA2B, PTPN6, ZMAT3, XPNPEP3, IQGAP1, RASA1, PABPC1, CCS, KIF22, CREB3L2, NCSTN, ZMPSTE24, SUGP2, KLF4, SLC39A3,
UBE2I, PYGB, ITGA4, XBP1, SLC2A14, PRKAR2A

Gene list: PMC9703992-peerj-10-14124-s005.xlsx-gene Sets Cub To canonical-TFAP2E TFAP2E
Study: PMC9703992
